# thiamine diphosphokinase activity

Organism: Candida tropicalis MYA-3404
Source: Gene Ontology annotations
Aspect: molecular function
Evidence codes: IEA electronic annotation

Catalysis of the reaction: ATP + thiamine = AMP + thiamine diphosphate.

Genes annotated directly (1):
- CTRG_03190 (thiamine diphosphokinase): enables, IEA

Identifier: GO:0004788
Synonyms: thiamin diphosphokinase activity; thiamin pyrophosphokinase activity; thiamine pyrophosphokinase activity
Parent terms: is a diphosphotransferase activity
